# PD135789

Organism: Homo sapiens
Source: Probes & Drugs

Targets (4):
- F2 (coagulation factor II, thrombin): biochemical pActivity 4.47
- PLAT (plasminogen activator, tissue type): biochemical pActivity 4.75
- PLAU (plasminogen activator, urokinase): covalent; biochemical pActivity 8.36
- PLG (plasminogen): biochemical pActivity 5.1
